Gene list: outer CP in posterior parahippocampal cortex
Species: Homo sapiens
Database: Harmonizome dataset Allen Brain Atlas Prenatal Human Brain Tissue Gene Expression Profiles
Set type: tissue
Association: gene-tissue associations by differential expression of gene across tissues
Measurement: gene expression by microarray

High expression (767):
MEOX1, GRK2, PFKFB4, C1orf159, C15orf61, CTPS1, DCAF15, KRTAP4-3, IQCJ, FCSK, FBXL6, ARSB, CHP1, CCZ1B, CBLB, F2RL3, IAH1, PAN2, DHX16, NPLOC4, KLHDC4, PGAM5, CSNK1G3, DKFZP434F142, MBLAC2,
PCDHGA12, DBIL5P, TMUB2, CS, TRAF6, ERCC6L2-AS1, EXOC2, SRCAP, OR2T8, MTFP1, ZNF527, PPRC1, CLDN17, SPMAP1, MMEL1, HAUS2, RAPGEFL1, CCDC87, PRRT3, SARDH, TMEM81, PDIK1L, CRISP1, ZNF543, NEIL1,
ZC3HAV1L, OR1A2, LRFN1, DCN, SERPINA10, LINC02909, PHKA2, JMJD7-PLA2G4B, PCDH8, SPMIP4, ZFP57, PCNX3, STX3, MAFK, AP1M2, TNNC1, SSR4P1, NPR2, IER3, AKR1E2, FGF21, PSMB3, TEC, PGBD5, KCNJ14,
CATSPERQ, R3HDM1, JAG2, OR2T33, ZNF35, DCAF4, PIGW, MOSMO, CKAP4, GMDS, ZDHHC20, REC8, FGF16, EXOSC4, KIR2DL1, ZNF182, FRAT2, ZNF408, ZNF597, CLPTM1, G6PC3, NT5DC3, DPYD, MTF1, AKR7A2P1,
THNSL1, KRTCAP3, TPCN2, CYP2R1, RIPK4, SETD4, CDK18, ATRIP, PCED1A, RNASEK, RHBG, DIAPH1, GYS2, GLE1, CYTIP, KRTAP3-3, GALNT10, ZNF706, VSIG2, CCDC136, PFKFB1, PAK5, NAA11, BCL2L1, CLPTM1L,
PSD4, NDUFC2, CRHR2, KIAA0319, PUS1, ARRDC1, ZBTB3, PFN3, INTS3, LOXL3, LHFPL6, OCIAD2, LLGL2, GREM2, PSMB4, DCBLD1, SLC7A9, LRFN3, MRPL16, XPO5, SLITRK2, LRTM2, ZNF335, F11R, PER1,
PSMD2, PRR5-ARHGAP8, TMEM121, RAD51D, EIF4A1P6, SIAH2, NEO1, SLC6A15, CORO2A, PRECSIT, SLCO4A1, CDHR3, KLF8, SH2D1A, IQCF6, LOC284242, AMMECR1L, KAT2A, GRK1, MAGEA9, MAN2C1, TNNT3, TECPR1, CACNA1F, GPATCH1,
PSMA7, CLIP1, KLK11, DHX30, NCAM1-AS1, PGPEP1L, NORAD, SHBG, CDIP1, GH2, SERPINC1, FAM117B, KLHL9, ZNF471, GALNT5, TNFAIP2, ALPL, ERVMER34-1, MPV17L, FUT5, TEPSIN, TTC5, DGKE, FGF13, ZXDA,
ZDHHC8BP, PQBP1, HOXB9, ACOT2, GNB1L, CACNA1C, HERC2, SETD1B, ZCCHC14, EIF2AK4, F12, MAML3, ADGRF4, RAVER2, YIF1B, KDF1, DNAJC14, HEBP2, TSTD1, XKR8, DOLK, PELO, DPP6, HS6ST3, PTPRS,
USP11, RPP38, GNB5, MYL12B, MCPH1, SLC35G4, PCYT1B, UAP1, TADA2B, PEPD, FCHO2, RGS9BP, CCZ1, UBAP2L, LRRC18, SEC14L1, ACAD8, B4GALT5, MT4, BCAT1, CTDP1, PGAP3, TAS2R19, HSF4, ALKAL2,
MANSC1, ZNF414, ABCF1, SPPL3, CYP4F35P, NLRP11, PLA1A, WDR59, MAP7D1, LRRTM1, QSOX1, CCDC107, FAM78B, ASB11, DDX11L2, CUL9, ASCL2, CDH12, GAFA1, WWP2, BRAF, FAHD1, PRRC2A, SLC1A1, CNNM4,
ZBTB5, LOC729652, ZG16, RNF38, FBXL8, PJA1, DIP2C, SENP8, RAB11FIP5, CD300E, INTS10, ANAPC11, ASCC3, LOX, NOP16, LINC00622, ODF2L, PTBP2, RSAD2, DSPP, CHKB, TSLIG2, TRAK1, PRSS54, SLC52A3,
HCAR3, GPAM, LOC79160, CRIPAK, ATXN2L, IL1RN, FAM110B, CYB561D2, DOCK9, SLC25A29, LOC100129852, SMCO2, AKAP1, G3BP2, YWHAE, NUMBL, TBC1D26, HES2, MIR137HG, C3orf80, CCT3, PCGF2, SRPRB, TLE1, SVBP,
POU2F3, SACK1H, VPS18, SLC52A2, SLC25A42, SEC22C, A1BG, PPIAL4A, ZNF532, PEX39, FAM219B, DYRK1A, RAB33A, ATL2, CSTF3, ZSWIM1, MTCH2, WIPF2, LOC391722, AACS, CARM1, FER1L4, ZNF329, PTX4, CRYGD,
STUM, SRGAP2, MIA3, TMCC3, TRIB3, LINC01191, DCUN1D3, NEURL4, VARS2, NHEJ1, SCAMP4, RAB23, SLC6A6, GALE, RAC1, YRDC, KBTBD4, UFM1, LRFN2, DRC4, DHDDS, LOC254028, MTX1, EDA, DNHD1,
CEP250, DERL1, SLC33A2, TBC1D10A, PIGQ, CLNK, ITIH6, SLC7A6, MRPS35, AKAP9, TMEM63C, KLHL35, CSAD, PWWP3B, SLITRK4, LOC100128174, CDRT4, CYP2D7, PRPF40B, MICALL2, MMP12, EMC8, SMOC2, FRA10AC1, USP30,
LOC100133920, ERCC6, IPO11, TBC1D25, AHR, EI24, RNF216, LINC01114, DHX34, METTL24, UQCC6, PMVK, UNC13B, EIF5A, EIF4A1, PPFIA2, SYT5, FRMD3, F8, RNF24, SPRYD3, GBF1, MTHFD1L, STK31, ATP8A2,
RTN4IP1, SH2B1, XTBD1, UTP4, BRI3, EIF4EBP1, ZNF81, DYNC1H1, THRA, AP1S1, PKLR, BMS1P4, TEX36-AS1, ST20-AS1, PROSER2, TMEM200A, MIXL1, PRR3, CHERP, CYLC1, GPRASP3, LCN15, FDXACB1, NPM3, LIPJ,
TREM1, EMD, DYRK3, C12orf57, ANTKMT, STK32C, AARD, KIF3B, PHYHIP, ALDH8A1, ACTR8, KLF5, HYOU1, TCEAL1, TENM3, CACNG5, TM9SF4, ASH1L, LZTS1, MAPRE1, ZFYVE1, SELENOO, ACTL10, MBOAT4, LOC100131510,
DISP2, CERCAM, NBEAL2, MRPS7, PAK4, RPL15, GPR88, COXFA4L3, USP25, STRA13, PFDN2, LRFN4, HOXB4, GRM6, TUBB, TBX22, TMEM145, LOC339803, PDCD2L, DLEU7, STYK1, HDHD5, PI4K2A, LSM4, TTLL8,
OR7G2, PWP2, PPP6R2, ATP5MC1, ZNF696, JPT1, MST1, OLAH, AARS1, SAP130, MIER1, ADCK2, DCLK3, AGAP9, FAM89B, MET, SNAPC4, OR5M8, CFAP57, RINT1, CNGB3, AMER1, RECQL5, RAB5B, SEC31B,
PLEKHG2, MEN1, PAPOLG, CFAP100, SERINC5, GFOD2, PRUNE1, POTEI, LRRC3, EIF2S1, DOK5, GDF9, LINC01521, HOXA11, DHX36, CCAR2, PMM2, FRG2, NOP2, ABITRAM, TBX1, HID1, SMPD1, NFXL1, FAAH,
ADCY6, MRTFA, OR10AD1, TIGD2, ZNF418, C1orf216, IZUMO1, AMFR, NOP9, TAFA1, TSG101, MBD1, DDX21, NYAP2, NXPE1, ASB14, H2BW4P, PGBD3, WDR53, RPS21, SGTB, PARD6B, RIMKLB, UNC5A, THAP7-AS1,
ST3GAL2, TMEM250, NCKIPSD, PLXND1, MUSK, ADCY5, DEGS2, CCNYL1, FZD1, CCT2, VMO1, PNMA2, ZNF836, SETD3, RIPPLY3, PCDHB5, PLSCR3, TACR1, MRPL20, FAM20A, NCAM1, HAP1, IQSEC3P3, PSCA, OR52N5,
RCOR1, PNMA6A, ZNF702P, WDR54, GALNS, TNS2, KERA, PDCD11, SNX19, ZP3, PGR, PIWIL4, IGSF3, LINC00324, ACLY, CTU1, FAM90A1, HLA-DRB3, SLFNL1, CST7, FGF23, CSN1S1, CMTR1, OR2T27, TAF1L,
SNUPN, ARHGEF7, RTCA, ZNF554, UCK2, NAA38, KMT2B, HEXIM2, GRID1, DCAF12L1, ADORA1, RAB24, PLCL2, SLFN13, ANKRD27, KCNK6, TRPC4AP, DMRT1, NLRP5, CSTL1, AZU1, DELEC1, POGZ, CAMSAP3, IQCF5,
AHRR, NTNG2, LINC01549, CCT7, NDUFA11, YPEL1, ATP2C2, CCR6, IRAK2, SS18L2, CPS1, KRT19, ANKRD6, TBCC, SYS1, A4GNT, CACNA2D1, CTAGE11P, ERICH6, SRFBP1, MORF4L2, KLF4, TLX1NB, COMMD7, CORO7,
ATP5MJ, NCOA5, HECW1, GPR85, DNA2, SATB1, METTL2A, ZNF106, SCAND2P, CIC, MST1P2, ARHGEF38, MICU1, ELAC1, DALRD3, KHDRBS2, VNN2, OTUD6B, TBC1D30, ZNF280C, MIPOL1, GAL3ST4, GIPC2, KCNV1, SLC25A46,
GPR19, TEX10, RBX1, POMT1, LY6G6E, HTRA2, MCOLN1, ZNF548, PAM16, ZGLP1, ATG4A, SEMA4D, BMAL1, GIT1, TSPYL4, ZNRF2P1, CHRNA10, PRRX2, LOC441455, PHOX2B, DUSP2, DNAJC5B, ADGRG2, AP2B1, EBP,
ZNF2, E4F1, NPRL2, SRMS, PDZD7, AADACL4, KIAA1614, BLVRA, SLC27A4, NELL2, CHST8, PNPLA6, TRMT10C, GBP1, PCDHGC5, VPS29, TRAPPC5, VPS37A, LINC01011, ZNF501, EXOG, STXBP1, C1QBP, CADPS2, UBE4A,
LOC100132240, HSD17B7, NKX2-1, POLE4, MAPRE3, SURF1, ATP2C1, ESYT2, MRPL15, KLF11, ACSM2A, NSUN6, ABRACL, INTS13, OR9Q1, PEX5, ZNHIT2

Low expression (552):
SLC12A4, C4orf33, ARHGAP12, CHKA, CHD1L, HELB, CATSPER2, ARSD, KLRC4, RCCD1, PRRG1, RAB8B, PLCB4, CAAP1, SERTAD4, LINC00467, PBLD, HLA-DOB, HAPLN1, JPX, RCSD1, PNRC2, LSAMP, ARHGEF17, SERTAD4-AS1,
ELMOD2, QPRT, COL9A1, UBAP1L, SMC2, MACROH2A2, HMG20B, DOCK11, TSPAN12, TYW3, FCGR3A, ODF2, BMP7, CCNE1, POFUT3, REEP3, CMC2, LIX1, ZBED3, SCARF1, FAM184A, DPY19L4, AHSA2P, URI1, ID4,
HTRA1, IRAK4, SUN5, RAB32, TMF1, BLM, CHD7, SUCLG2, SPAG8, FSTL5, BCL2L12, CKMT2, IFNAR2, TCAIM, SEMA5A, CCDC9B, CD300A, COPG2, NBR2, ZNF385D, PMS2, JKAMP, ASAP3, LAMA4, IL17D,
PABPC4L, LAMC1, ZCCHC2, BTN2A1, TMX1, GEMIN8P4, ENKD1, HSDL2, USH1C, RAB27A, PLXDC1, ATAD2, CDKN3, NUF2, SUCNR1, RND2, CNOT1, ERAP1, FAF2, RIDA, PKMYT1, KIF24, GAL3ST1, LINC01278, CDT1,
LRRC37A16P, PPCDC, SUGT1P4-STRA6LP-CCDC180, PEA15, DZIP1L, BTBD7, MSMP, ZBTB16, ZNF876P, SNF8, REEP2, RANBP6, NABP2, HSD17B6, UPF2, PPBP, CASP10, ACSL5, ITPR2, AURKA, LRRC23, ZMAT4, KIF15, TTYH2, MYRF,
OCLN, NLRX1, MTAP, NOG, BRWD1, SLC71A3P, ADK, NEMP2, MEDAG, TMEM51, ITPRIPL2, DUSP10, SAT1, TF, GRK3, PPIG, POLE2, PXDC1, GNG4, HAMP, CFAP210, CKAP2, MTMR10, NEK4, BCAR3,
IGIP, DDX60L, RNF146, CCNJ, KIF18A, GBP3, IL17RC, PNP, INF2, GGTLC2, ACTC1, CEP192, CYYR1, MTUS1, MYCBP, TCL1B, SLC25A44, PIAS1, DCPH1, KIAA1958, RASL12, NET1, EPHB3, ARAP2, CENPQ,
DNAJA3, NT5DC1, TTC12, SPANXA2-OT1, TMT1A, SELPLG, TM4SF1, PDCD6, HCG9, RHO, SZRD1, GNG7, SYTL4, ECI1, CYP20A1, AVPI1, FMO1, PHACTR2, MED11, PRKAA1, DDIT3, KCTD8, ENO3, ZNF669, RILP,
SFRP4, RINL, MIMS2, FBXO48, CCDC144A, CCDC181, RPH3AL, RGS9, BIRC5, C16orf86, MAP3K5, ITGA1, TAFA5, TNS1, LDLRAD4, YPEL2, TROAP, RNF13, UBE2C, MNS1, LOC100133150, LOC341378, BICC1, ERMP1, PLK4,
AUNIP, RBM17, BUB1, NTN1, SH3D19, RNLS, PHF11, AMY2A, PRSS2, RCL1, RAD51AP1, L3HYPDH, ADAP2, TYSND1, CENPM, PRKX, NKAIN4, FAM86JP, PPBPP2, NSUN5, SUSD1, ILRUN, KRT17P5, MIR4435-2HG, TLCD2,
GSTO1, KIF2C, ADORA3, TBXT, TBC1D1, CRYGS, VAV1, APOL3, CNKSR3, NT5C, PMS2P2, PAFAH2, SP1, SMAD6, GAB1, TBC1D22B, GSTCD, DENND5A, SMIM10, TMEM14EP, CXXC4, BBX, ABHD15, TREML2, SMAGP,
NMI, RAB39A, LRIG1, OR9G1, TP53I3, NAT2, SERPINA1, ALPG, CITED4, GPIHBP1, PIK3CB, RGS10, CCNB2, TPK1, SLFN12, CHM, MMP16, ZNF83, FAM181A, DNAJC27, PTPRM, CDO1, VWA8, TNRC6B, PUDP,
IL12B, FSTL3, ATP1A1-AS1, GRPEL2, LRP4, TNFRSF19, SHROOM1, FZD3, STK32A, RCOR3, PLEKHF1, CDC20, FIGNL2, SETD9, PDE9A, LEPR, TGIF1, USP27X-DT, ITPRID2, TLCD1, ODAPH, MAN1A2, KLF12, CFAP58, LCAT,
LOC388692, TCN2, ABTB2, AIF1L, TRMT10A, TAPT1-AS1, TOX, GPR83, C12orf56, SLC29A4, FANCB, WEE1, DLK1, PRELID2, IL10RB, BAMBI, HEY2, ZNF436-AS1, CMTM5, ACVRL1, RFX4, LILRB4, LRRC43, BRCA1, PTGER2,
ATP8B2, SLC2A5, UACA, ANKHD1, TENT5A, E2F7, APOBEC3B, CATSPER2P1, SPSB4, FLJ20712, FCGR1BP, PDK4, CCDC88B, UBL3, SFT2D2, RHOH, POLE, TMPPE, ENTPD1, IMPG2, HLA-K, SKIDA1, C12orf60, METRN, SERPINB6,
SPINK8, LOC149351, S100B, HHIP-AS1, VPS36, AGMAT, TAS2R50, LMCD1, ECT2, ALOX5AP, RNF19A, KRTAP5-AS1, IFIT2, TULP3, KRT10-AS1, TREM2, SLC40A1, GALP, LATS2, SLC25A43, VSIG10L, RGS22, HMGB2, ASIC3, TAPBP,
MIS18BP1, MAP3K1, MT1A, RHOJ, PRKCQ-AS1, MIX23, TRAF3IP2, SIGMAR1, SYT8, MYEOV, TIPARP, P2RY13, ZNF227, CIP2A, PCSK1, TOR1AIP2, GCSH, ZNF777, SOX3, TXLNG, SLC15A3, ACCS, KRR1, LMNA, DHRS4,
CLCN5, TRMT13, SPP1, ZNF480, CYTH3, ZNF114, LAPTM4B, LOC646626, TCAM1P, PKD2L2, IL3RA, NPAS3, SLC2A11, GPANK1, GINS4, ZNF296, REEP4, SHPK, CNOT6L, KDM7A, DNMBP, DCBLD2, AMOT, GPM6B, DCXR,
RPF2, ZSCAN32, CRYL1, ERBB2, LOC100128239, SGO1, ERBIN, MEIS3P1, P4HA1, KRTAP10-11, STK33, MMRN2, DECR1, COG7, ARHGEF6, ABCD3, PPP1R3E, PARM1, TMEM161A, CNST, CISD2, CX3CR1, CUZD1, KRTAP6-1, ICAM3,
CCL25, C2orf92, ZMYM5, PTGER1, AQP6, NCOR1P1, PDK2, ATAD5, SCRG1, TFF3, HEXB, ACOX2, SOX6, TCTN2, NDC80, MFNG, LY86, ZNF521, ALOX5, LOC100286946, GLDN, KIFC1, RELT, SHD, GNA12,
AIF1, TOMM20L, PMS2P1, NPAS1, IL2RG, BCAN, DERA, FGGY, AHI1, FLT4, RAB42, DPP7, P2RX6, KIF23, EDNRB, LENG8, VTN, NEXN, LOC439933, TLR9, ZBTB43, TACC3, CCDC102B, RTP1, CASP7,
MAPKAPK3, CDKN2C, KRTAP10-9, RFTN2, GFRAL, KCTD14, KCNMB1, ZNF726, CROCCP3, VMA21, MICB, AJUBA, PROCR, FHIT, CEP20, PCGF5, CCR1, STON1, TRIM4, OR5AP2, RC3H2, MAPT-AS1, DYNLT2, GBP7, CYP39A1,
TEDAR, LOC442293
